Relations of Homo sapiens HIRIP3 in MSigDB transcription factor motif sets, through Pathway Commons

HIRIP3 has its expression controlled by ELK1; ETV7; GABPA; GABPB2.